Organism: Homo sapiens
Source: Harmonizome dataset DGIdb Drug Targets 2026
Set type: drug
Association: protein-drug associations by data aggregation and curation
Measurement: association by data aggregation

Genes (9):
- APOBEC3G (apolipoprotein B mRNA editing enzyme catalytic subunit 3G)
- ADORA2B (adenosine A2b receptor)
- RGS4 (regulator of G protein signaling 4)
- ADORA3 (adenosine A3 receptor)
- HSD17B10 (hydroxysteroid 17-beta dehydrogenase 10)
- CYP2C9 (cytochrome P450 family 2 subfamily C member 9)
- CYP2C19 (cytochrome P450 family 2 subfamily C member 19)
- CYP1A2 (cytochrome P450 family 1 subfamily A member 2)
- CYP2D6 (cytochrome P450 family 2 subfamily D member 6 (gene/pseudogene))

Gene set: MRS1220
Link: https://dgidb.org/results?searchType=drug&searchTerms=MRS1220
